GO term: positive regulation of mitochondrial DNA replication
Species: Arabidopsis thaliana
Database: Gene Ontology annotations
Description: Any process that increases the rate, frequency or extent of the process in which new strands of DNA are synthesized in the mitochondrion.
Identifier: GO:0090297
Parent terms: is a regulation of mitochondrial DNA replication; is a positive regulation of mitochondrial DNA metabolic process; is a positive regulation of DNA-templated DNA replication
Regulates: positively regulates mitochondrial DNA replication
Aspect: biological process
Evidence codes: IBA biological aspect of ancestor

Genes annotated directly: involved in, IBA (6):
- AT3G18580 (Nucleic acid-binding, OB-fold-like protein)
- MTSSB (mitochondrially targeted single-stranded DNA binding protein)
- OSB1 (Primosome PriB/single-strand DNA-binding protein)
- OSB3 (organellar single-stranded DNA binding protein 3)
- OSB4 (organellar single-stranded DNA binding protein 4)
- PTAC9 (plastid transcriptionally active 9)
